hmbs
Homo sapiens, Harmonizome dataset GeneRIF Biological Term Annotations

hydroxymethylbilane synthase. This gene encodes a member of the hydroxymethylbilane synthase superfamily. The encoded protein is the third enzyme of the heme biosynthetic pathway and catalyzes the head to tail condensation of four porphobilinogen molecules into the linear hydroxymethylbilane. Mutations in this gene are associated with the autosomal dominant disease acute intermittent porphyria. Alternatively spliced transcript variants encoding different isoforms have been described. [provided by RefSeq, Jul 2008] (NCBI Entrez Gene Database, 3145)

Set type: biological term
Association: gene-biological term associations from literature-supported statements describing functions of genes
Measurement: association by literature curation

Genes (3):
- HMBS (hydroxymethylbilane synthase)
- TBP (TATA-box binding protein)
- UROS (uroporphyrinogen III synthase)
